Organism: Homo sapiens
Source: Harmonizome dataset GeneRIF Biological Term Annotations
Set type: biological term
Association: gene-biological term associations from literature-supported statements describing functions of genes
Measurement: association by literature curation

Genes (17):
APOD, BRAF, CDKN2A, CSPG4, CSTA, CTNNB1, HPSE, KIT, LEF1, MET, MME, NRAS, NUAK2, PDGFRA, PTEN, TERT, TGM5

Gene list: acral
